Gene set: CHLA-266
Species: Homo sapiens
Database: Enrichr library DepMap WG CRISPR Screens Broad CellLines 2019
Set type: genes whose CRISPR knockout reduces the fitness of a cancer cell line
Resource: https://depmap.org/

Genes (453):
AAAS, ABCB10, ABCG1, ACTR3, ACTR5, ADAMTS7, ADNP, ALG5, ALX3, ANKRD11, APOC1, ARF1, ARHGEF7, ARID4B, ARMC5, ARPC2, ASF1A, ASF1B, ASS1, ATF7IP, ATP5F1A, ATP5MG, ATP5PB, ATP5PF, ATP5PO,
ATXN10, ATXN7L3, B4GALT3, BACC1, BICD2, BIRC2, BIRC6, BPTF, BRAP, BRAT1, BRD8, BRIP1, BRPF1, BTAF1, BTBD9, C16orf86, C19orf25, C8orf33, CA5A, CABIN1, CAMLG, CASC3, CCDC12, CCDC137, CCDC78,
CCNC, CCND3, CCP110, CD2BP2, CDCA3, CDK12, CDK4, CDK5RAP2, CDKN2B, CENPP, CEP135, CEP152, CEP55, CEP68, CHP1, CHRND, CHTF18, CIAO2A, CIMIP2A, CLK2, CLPTM1, CNOT7, COG5, COG6, COG7,
COIL, COP1, COPS9, COX10, COX11, COX4I1, CPAP, CRAMP1, CREBBP, CS, CSDE1, CSNK1D, CTAGE9, CTBP2, CTC1, CYB5R4, CYFIP1, CYP4F11, DDN, DDX39B, DGCR8, DHX29, DIDO1, DMRTA2, DNAAF5,
DNAJA1, DNAJB6, DNAJC13, DNAJC21, DNM1, DNMT1, DPH1, DPH2, DPPA2, DPPA3, DPY30, DROSHA, DUSP8, EED, ELMO2, EMC6, EP300, ERCC1, ERCC4, ERI1, ESCO2, ESPN, EXOC2, EXT1, EXT2,
EXTL1, FAM120A2P, FBXW11, FDX2, FGFR2, FIG4, FKBP1A, FOXB1, FOXD3, FOXK1, FOXRED1, GAB2, GABPB1, GATC, GEMIN2, GLRX3, GNL1, GNPNAT1, GOLGA6B, GOLGA6L10, GOLGA6L6, GON4L, GPAT4, GPATCH1, GPHRA,
GPR179, GPR61, GTF2F1, GTF2H2, GTF3C3, H1-4, H2BC10, H2BC18, H3-5, HAAO, HCRTR1, HEATR6, HEXIM1, HK2, HMGA2, HNRNPA2B1, HNRNPCL1, IDH1, IGSF3, IHO1, ILK, INO80B, INPP5K, INTS12, IP6K2,
IPO5, IRS1, ITGAV, ITGB5, KCNA10, KCTD5, KDSR, KHDRBS1, KIF18B, KIF20A, KIF22, KIF2C, KLF16, KLF7, KMT2A, KMT2D, KMT5A, KNTC1, KRTAP10-9, KRTAP5-9, LCMT1, LCN10, LDB1, LDHB, LENG1,
LHX6, LIG3, LIMS1, LIN28A, LIN52, LLPH, LRRC41, LSM10, LSM14A, LST1, LURAP1, LYZL4, MAD2L1BP, MALSU1, MAN1A2, MAP2K5, MAP2K7, MAPRE1, MAST2, MAST3, MATR3, MCRS1, MDM2, MDM4, MEAF6,
MED15, MED25, MED31, MEN1, METTL23, MIB1, MICAL2, MIMS1, MMP17, MOK, MPP3, MRM2, MRPL1, MT2A, MTERF4, MTRFR, MXRA7, MYCBP, MYO18A, MZF1, NAA30, NABP2, NCOA6, NDUFA5, NDUFAF1,
NDUFAF7, NDUFS3, NDUFS8, NFATC2IP, NFX1, NIPBL, NME2, NPIPA5, NPIPB6, NPM3, NR2E1, NR2F1, NSUN5, NUP50, NXT1, OAT, OBP2A, OGA, OGFOD1, OGFR, OR3A3, OR4N2, OR7G2, OSBP, OSR2,
OST4, OVOL2, P3H1, PA2G4, PAGR1, PALB2, PAN2, PAPOLA, PAPSS1, PARN, PATZ1, PAXIP1, PCGF2, PCNT, PCYT2, PDCL, PDS5A, PEF1, PFDN4, PGM5, PHIP, PIGB, PITPNB, PLAGL2, PLEKHN1,
PNISR, PNKD, POLE3, POLE4, POLG, POLR1G, POMP, POTEI, PPIAL4D, PPIAL4G, PPME1, PPP4R3A, PRAMEF5, PRCC, PRMT7, PRODH, PSME2, PTAR1, PTCD1, PUM1, PUM3, PXN, QRICH1, RAB18, RANBP3,
RBFOX2, RBM12, RBM33, RBM4, RBX1, RER1, REXO2, RFWD3, RHPN1, RIF1, RING1, RNASEH2A, RNF11, RNF123, RPIA, RPL26L1, RRAGA, RSRC1, SAMD4A, SAP130, SCNM1, SEPHS1, SERF2, SETD5, SHISA5,
SIVA1, SKI, SLBP, SLC25A28, SLC31A1, SLC35B2, SLC35E2A, SLC39A10, SMAD6, SMARCA4, SMARCD1, SMCHD1, SMURF1, SNRPA, SNRPB2, SP3, SQLE, SRD5A3, SREK1, SSB, SSR1, ST20, STAMBP, SUZ12, TAF12,
TAF3, TAF4, TAF5L, TAF6L, TBC1D3F, TBL1XR1, TBP, TEAD3, TFPT, TIGD1, TIPRL, TLCD1, TMEM127, TMEM230, TP53BP2, TPH2, TRAF2, TRAF3, TRIM49C, TRIP12, TRIP13, TRIT1, TSSK3, TTC5, TUBD1,
TVP23C, UBALD1, UBE2C, UBE2O, UBE2S, UBE4B, UBQLN1, UCHL5, UGCG, UGP2, UNK, UPF3A, UQCC1, UQCC2, UQCC3, USH1G, USP17L5, UTP6, VAC14, VCPIP1, VKORC1L1, VPS16, VPS39, VPS52, VPS54,
WASL, WBP1L, WDR62, WDR83, WDR83OS, WHAMM, WRAP53, XRCC1, XRCC4, XYLT2, YAP1, YPEL1, YWHAE, ZC3H10, ZC3H3, ZC3HC1, ZFAND3, ZFR, ZNF133, ZNF169, ZNF335, ZNF423, ZNF506, ZNF593, ZNF622,
ZNF629, ZNF638, ZYG11B
